# fibular hypoplasia and complex brachydactyly

Organism: Xenopus laevis
Source: Alliance of Genome Resources disease annotations
Evidence codes: IEA electronic annotation

An acromesomelic dysplasia that is characterized by severe reduction or absence of the fibula and complex brachydactyly.

Associated genes (2):
- gdf5.L (growth differentiation factor 5 L homeolog): implicated via orthology, IEA based on GDF5 (Hsa)
- gdf5.S (growth differentiation factor 5 S homeolog): implicated via orthology, IEA based on GDF5 (Hsa)

Identifier: DOID:0050790
Synonyms: acromesomelic dysplasia 2B; AMD2B; Du Pan syndrome
Parent terms: is a brachydactyly; is a autosomal recessive disease; is a acromesomelic dysplasia
